# ZNF160 (zinc finger protein 160)

Organism: Homo sapiens
Source: ChEA3 tissue library, ovary
Content: genes co-expressed with the factor in samples of this tissue

Co-expressed genes (300):
CTD-2245F17.3, ZNF808, ZNF701, NCOA1, ZNF528, ZNF525, FBXL4, MKLN1, TNKS, SMAD2, ZNF268, PLXDC2, UBN2, ZMYM4, HAPSTR1, LPP, ZNF468, TTC3, ZNF451, ZNF680, ZMYM6, ZNF845, ZNF610, ZSCAN18, AFF4,
BMPR2, ZNF816, ZNF28, VPS13D, CREB1, ZNF880, CREBRF, CCDC6, ZFX, ZNF543, ZNF33A, DPY19L3, PNRC1, HIPK3, ZFYVE16, FHIP2A, SF3B1, DIPK2A, AGO3, ZNF649, ZNF558, BNIP3L, ESYT2, PCGF5, TIA1,
NSG1, MORC3, ANKIB1, SLC5A3, FOXO1, ERMAP, ZBTB38, DDX17, ZNF600, ZNF616, SOS2, ATP2B4, PTPRG, RESF1, NEK7, FGD4, ZNF655, B3GNT2, ZNF836, CEP68, ZNF292, BIRC6, PIAS2, ARRDC3, TMX4,
ZNF606, ZNF84, UBR2, TRAPPC11, PSAP, ID4, CDK19, PATJ, PPP1R9A, PLCG2, STEAP2, PEX1, PPP1R15B, PIK3R1, ANKRD6, SARAF, RLF, PTAR1, ZNF737, POT1, SETX, ZNF641, ELK4, MAP9, SMIM14,
PCMTD2, MGA, GASK1B, FBXL5, MOB1A, SERINC1, ZNF626, BMPR1B, TAOK1, ADD3, ZYG11B, ZNF250, GABPA, GTF2I, USP34, ZBTB10, KANSL1L, MAN1A1, ZDHHC20, GLG1, GOLM2, XIAP, NCKAP1, SOCS5, SPAST,
KIAA1958, FBXO42, ZNF800, SP3, ZNF148, PARP4, RICTOR, WSB1, ZNF189, CAND1, ZMYM2, USP15, ZNF83, PUM2, TCP11L2, MYO9A, SAMHD1, GNS, PCMTD1, AP000769.1, FNIP1, TFCP2L1, STAT3, ITM2B, CTNNB1,
RGL1, KRIT1, GALNT1, KIDINS220, DMXL1, ZNF254, FOS, KMT2C, ZNF117, MYLIP, ABCA1, MBNL3, SHOC2, PKP2, PHIP, ZNF322, CPM, SPG11, NFIA, TRAPPC8, VPS13C, HBP1, BKGD, PGAP1, KDM6A,
MON2, WASL, ATP2B1, PEG3, ARHGAP5, AHNAK, LONP2, UBR3, MEX3C, ZC3H11A, ZBTB37, ZNF559, TMED10, CASD1, BNIP3P26, DYM, ZNF765, CFAP97, FBXL3, ZFR, UBXN4, ZKSCAN1, ZFAND5, ZBTB41, INO80D,
FLRT2, ZNF518A, TBL1XR1, HSPE1P11, GATA6, ZEB2, SLC13A2, GAREM1, MACF1, DENND4C, TM9SF2, ZNF25, SYT11, ALDH3A2, ARHGEF12, VCPIP1, ZNF137P, PTPRK, MFSD6, ZNF107, KIAA0232, MAP3K5, DPYSL3, PJA2, RNF24,
MGAT4A, ZBTB44, AFTPH, HCFC2, MLH3, KIF13B, SGMS1, USP54, TMEM260, AKAP9, CARF, CD164, KIF1B, CD46, EPC1, MRPL35P1, SKIL, CTD-2525I3.8, GTF2IRD2B, BMPR1A, PHF10, ATP8A1, KCND2, LIFR, SFT2D2,
RNF103, ZNF43, ZNF140, ME2, CDC42SE2, NREP, SCAF11, MIB1, ATRN, BNIP3P40, ZNF304, RMND5A, PTPN4, PRR14L, ZNF708, SLC16A9, FAM117B, TMEM50B, NOBOX, GPCPD1, RP11-809N8.5, RNF38, SCAF8, TP53INP1, MAP3K2,
ZNF91, ZBED6, PTEN, ELF2, PWWP3B, SLC46A3, IREB2, KIAA0319L, NHLRC2, GPBP1L1, C1QTNF3-AMACR, MIA3, IQGAP1, SLC44A1, GLUL, TP53BP1, PXYLP1, PPIP5K2, VPS50, SECISBP2L, PPP4R3A, CTC-325H20.7, ZNF704, ZNF677, PRKAR2B
